ZNF714 (zinc finger protein 714)
Homo sapiens, ChEA3 tissue library, liver

Content: genes co-expressed with the factor in samples of this tissue

Co-expressed genes (300):
ZNF431, ZNF724, SMAD2, ZNF43, ZNF551, MMS22L, XRCC2, DCAF16, ZNF708, FZD3, SANBR, ZNF850, AFG2A, CEP135, ZNF426, ARID2, ZNF678, LRBA, ZNF430, CENPK, TTF2, ZNF286A, MRE11, DCP2, FER,
DIAPH3, ZNF793, ZNF283, DMC1, ZNF8, HELLS, ZNF260, ZNF737, MATR3, BARD1, ZNF382, ABRAXAS1, GSTCD, FANCB, CENPL, TET1, ZNF28, KIF20B, SSBP2, CEP295, ZNF518B, BRCA2, ESCO2, ZGRF1, AQR,
MTF2, ZNF620, BRIP1, RPGRIP1L, NEDD1, STIL, CEP97, CENPI, ZNF101, USP37, PPP1R12A, LCOR, CBX5, GINS4, FAM227A, ZNF124, DNM1L, SENP5, SPECC1, KIF18A, GMPS, MTBP, ZNF681, TRIM59, KNTC1,
TMED8, ZNF772, THOC2, ZBTB34, ZNF207, CPSF6, LRRC57, ZFP82, USP33, ZNF14, PARPBP, ZNF730, KIF24, EIF4E, MED28, MBD5, NUDT21, RP11-382A20.3, STRBP, RNFT2, ZNF543, ZNF766, NSD3, SMARCA5, SUV39H2,
CHEK1, ZNF738, NEIL3, MIS18BP1, KIF14, CENPU, RBBP4, LIN28B, CEP128, AF131215.1, POLQ, ANKRD27, POMK, SPC25, REST, ZNF829, AUNIP, DBF4, RANBP2, JARID2, ZNF85, RIF1, G2E3, SINHCAF, RLIM,
ZNF626, RANBP17, CCDC144CP, CLHC1, ELAVL2, SKA1, NUP43, FANCD2, TTK, RAVER2, SGO2, CSPG4P12, PLK4, TADA2A, MBOAT2, NSD1, ZNF90, ALMS1, FAR1, CEP192, ZNF519, MGA, FUBP1, CDKAL1, ZNF91,
GINS1, ZNF8-ERVK3-1, PHIP, GPATCH2L, MED13L, HNRNPC, BCAS4, ATAD5, RBM20, SLC4A8, CCP110, ZNF273, VRK1, PCNX4, RAD1, MSH6, AVL9, SENP1, CDCA2, RO60, SOX11, ZNF765, SP4, BLM, ZNF440,
SBNO1, IGF2BP3, PRDM5, RP11-255H23.2, TMEM67, COA1, ATP6V0A2, ZNF347, DYNC2H1, CPSF2, SRSF10, ATAD2B, SLC60A2, CCSER1, DHX15, CACNG8, GAPVD1, CHAF1B, PPIP5K2, BBX, SENP7, FOCAD, MTRNR2L13, POFUT3, TEX10,
THUMPD1, UBXN2A, ZNF93, WDR17, MELK, MTRNR2L1, MACIR, CDKL5, ZNF321P, KIF11, GPD2, GAB1, ZNF544, ZNF121, RAD51D, CHST6, ERI1, DDX52, AGTPBP1, FANCI, STK26, WDHD1, NPAT, CENPE, NAA15,
ZNF90P1, SF3B3, WDR76, NUP93, BIRC6, CRACD, ZNF549, ASPM, MAD2L1, RP11-307A17.2, C18orf54, CENPF, NSD2, RPL7AP10, RPS6KA5, ATF7IP, USP34, CCNF, ANKRD36, KNL1, ZNF445, MCM10, CKAP2, SLC39A10, SCML2,
ZSCAN12, RP11-697N18.1, MYO9A, ZNF813, UBXN7, ORC4, ZFP30, ZNF701, UBA2, HAUS6, CNOT1, PHF6, PLCG2, NUP107, KIF23, PCLAF, DDX50P1, AC073065.3, RBL1, ZNF451, ZNF625, VPS13B, EEF1A1P16, STAM, SCLT1,
DEPDC1, C2orf81, CIP2A, CEP68, MORN3, IZUMO2, XPO1, CLCN3, GNAI3, METTL2B, PRR11, RP11-586D19.1, SCN3B, TASOR, NDC80, CEP350, SMG1P4, FIRRM, SMARCAD1, ESCO1, BRCA1, ARHGAP11A, SMCHD1, MCM8, PRELID2
